# ZNF607 (zinc finger protein 607)

Organism: Homo sapiens
Source: ChEA3 tissue library, colon
Content: genes co-expressed with the factor in samples of this tissue

Co-expressed genes (300):
HMGN2P4, C19orf33, POMP, TXN, LCN2, CCDC33, GTPBP8, TATDN1, NMUR2, CDK8, RP11-54D18.4, CHCHD3, HTATIP2, HNRNPA3P3, ANXA4, ACTN4, VPS29, HNRNPA1P21, TPM3, HNRNPA1P55, CDKN2A, GPR152, RPS26, MRPL36, ASPHD1,
SYNGR4, GAR1, DNAAF19, C11orf98, PTRH2, ETFB, HIKESHI, TSG101, JSRP1, CTTN, MIX23, IRS4, ZNG1F, LIN7C, SFT2D1, UBE2V2, GJB7, PDCD10, ERLN, ATP6V1B1, PHB1, RP11-578F21.1, FAM174C, LCE1E, NUP62CL,
SAMD12, SLIRP, DNAJC24, EIF3B, RP11-277P12.6, ISG15, DNAJC19, RSPH1, RAD51B, CHCHD7, TMBIM1, OSGEPL1, SEC61G, ARLN, LACTB, CCDC198, PFDN4, NOL11, PDCD5, C11orf65, TMEM187, BHLHE41, IGFBP6, NMI, MRPL13,
COXFA4L2, ATP6V1E1, MTHFD1, DMAC1, ATP5IF1, TIMM8A, PFDN2, COX20, CFAP300, CALB2, KRT8P21, CHCHD6, RPP30, NELFCD, ZNF572, RP11-1134I14.2, CARS1, RIBC1, CD63, SCEL, CTD-2583A14.10, CKS1B, NUP62, LIPE, PLA2G2F,
TTC17, SPRR1B, PSMD2, RP11-474G23.1, MRPL40, ZNRD2, RIT1, MRFAP1L1, RHOT1P1, SYT8, HSPA9, CCDC167, ARL3, SPRR1A, SLC16A4, POLR2K, KLK10, CDC26, SNX5P1, HDAC2, TIMM8B, PSMA4, MRPS10, UBALD1, NTHL1,
IRX2-DT, KBTBD3, CENPS-CORT, ARL14EP, BRIX1, KIF4B, SAMD10, NUDC, MAGOHB, SRP14, MRPL44, CTD-2410N18.5, RAB7A, LIME1, MED4, RP1-34B20.21, RP11-446E24.4, DCUN1D5, STN1, RASSF10, CDC123, CNIH4, RPP38, ST13P11, ENY2,
KIF9, TDRKH, UQCC5, ABHD13, PMM2P1, EEF1E1, OTUB1, HNRNPABP1, NSDHL, MICOS10, MIF, MRPL46, TANK, RELL2, SMIM11B, KCP, ZNF786, EXOSC3, HNRNPA1P61, NFE2L3P1, XRCC6P2, NACA2, HCG4P3, MRPL33, DCPS,
CFAP100, NIF3L1, POLR3F, NOL3, PMVK, GEMIN7, AKAP7, PSMB6, RP11-315D16.2, SAXO1, TMEM258, NOP10, NDUFV2, CEP15, ZCWPW1, LMO4, DHCR7, ANAPC10, CTC-487M23.8, COMMD6, RHEB, SHLD3, H4C5, NSUN2, LSM6,
CHMP4A, RNF183, AADACP1, SVIP, MAT2B, E2F6, FAM162A, TRIM80P, ACTL6A, XRCC4, BLVRB, COPS6, DNAJB6, GPR158, AC098817.5, FIS1, PPP1R7, PAIP1, CEBPG, RP11-79P5.10, MPV17, RWDD2B, RP11-216L13.17, CH17-270A2.2, GNA15,
THAP12P3, TIMM13, C1orf74, SDAD1, MRPS33, C10orf95, HENMT1, ATP6V1G1, AK6, METTL15, PIBF1, FNDC11, OSBPL2, RTEL1-TNFRSF6B, MRPL57, DET1, G3BP1, OSTC, RP11-475E11.9, PIGBOS1, GPR19, ELOC, PEX14, CISD1, PLRG1,
LIPT1, MPHOSPH6, CKLF, PHPT1, UBE2C, MTATP8P2, UQCC3, RP11-864I4.1, PBDC1, ADRM1, SPRYD7, ALX1, UBE2T, HACL1, CD58, AC005307.3, ZDHHC13, GNGT1, KPTN, STOML2, EXOSC8, TMEM18, ZNG1C, C8orf44-SGK3, COA5,
PDCL3, MMEL1, RPL23AP82, C8orf76, DTNBP1, HMGB1P16, UBE2L3, SDHAF4, AIFM2, PSMD10, NIP7, DUSP12, RBM34, AC009065.1, CWC22, MLF1, PRB1, GTF2E1, POLR2D, HNRNPC, SLC35E2A, SNCG, GLRX2, SERF2, SARNP
